Organism: Macaca mulatta
Source: Gene Ontology annotations
Aspect: molecular function
Evidence codes: IBA biological aspect of ancestor; IEA electronic annotation

Genes annotated directly (5):
- APOA1 (apolipoprotein A1): enables, IBA; IEA | contributes to, IEA
- ABCG5 (ATP binding cassette subfamily G member 5): contributes to, IBA; IEA
- APOA2 (apolipoprotein A2): contributes to, IEA
- ABCG8 (ATP binding cassette subfamily G member 8): contributes to, IEA; IBA
- APOA5 (apolipoprotein A5): enables, IBA

Genes annotated directly: enables, IBA; IEA (8):
- STARD5
- APOB (apolipoprotein B)
- APOA4 (apolipoprotein A4)
- GRAMD1C (GRAM domain containing 1C)
- STARD4
- APOE (apolipoprotein E)
- GRAMD1A (GRAM domain containing 1A)
- GRAMD1B (GRAM domain containing 1B)

Genes annotated directly: enables, IEA (11):
- ABCA1 (ATP binding cassette subfamily A member 1)
- NPC2
- MTTP
- NPC1
- STARD3NL (STARD3 N-terminal like)
- ABCG1 (ATP binding cassette subfamily G member 1)
- PLTP
- TSPO (translocator protein)
- STARD3
- CETP
- STAR (steroidogenic acute regulatory protein)

GO term: cholesterol transfer activity
Removes cholesterol from a membrane or a monolayer lipid particle, transports it through the aqueous phase while protected in a hydrophobic pocket, and brings it to an acceptor membrane or lipid particle.
Identifier: GO:0120020
Synonyms: cholesterol carrier activity
Parent terms: is a sterol transfer activity
